# Hyperornithinemia-Hyperammonemia-Homocitrullinuria [HHH-syndrome]

Organism: Rattus norvegicus
Source: PathWhiz, Enrichment Map gene sets
Note: members projected from human orthologs

Genes (19):
Arg1 Asl Ass1 Ckb Cps1 Dao Eprs1 Gamt Gatm Glud1 Got1 Nos1 Oat Otc P4ha3 Prodh1 Pycr2 Rars2 Slc25a15

Identifier: PW000482
